Organism: Mus musculus
Source: Alliance of Genome Resources curated wild-type expression
Aspect: anatomical structure

Genes expressed here (4):
- Ccn2 (cellular communication network factor 2): (TS26, RNA in situ) PMID:12712324
- Enpp2 (ectonucleotide pyrophosphatase/phosphodiesterase 2): (TS26, RNA in situ) PMID:10473125
- Esr1 (estrogen receptor 1 (alpha)): (TS24, RNA in situ) PMID:10330493
- Hr (Hr, lysine demethylase and nuclear receptor corepressor): (TS26, RNA in situ) PMID:10536052

Structure: pubis
Identifier: EMAPA:18728
Parent terms: is a girdle bone; part of pelvic girdle skeleton
